Curated Gene Ontology annotations of one organism
Evidence codes: IDA direct assay; IEP expression pattern; ISS sequence or structural similarity; NAS non-traceable author statement

cytoplasm (cellular component, GO:0005737)
- BOP (BTB/POZ domain and ankyrin repeat-containing protein BOP): located in, IDA PMID:30993471

cytosol (cellular component, GO:0005829)
- Lb2 (Leghemoglobin-2): located in, IDA PMID:16666792
- PR10.2B (Class 10 plant pathogenesis-related protein 2B): located in, NAS PMID:18406424

nucleus (cellular component, GO:0005634)
- Lb2: located in, IDA PMID:16666792
- BOP: located in, IDA PMID:30993471
- Lb1 (Leghemoglobin-1): located in, ISS

plasma membrane (cellular component, GO:0005886)
- BOP: located in, ISS

floral organ abscission (biological process, GO:0010227)
- BOP: involved in, IDA PMID:30993471

response to nitrate (biological process, GO:0010167)
- Lb2: acts upstream of negative effect, IEP PMID:16666792

RNA nuclease activity (molecular function, GO:0004540)
- PR10.2F (Class 10 plant pathogenesis-related protein 2F): enables, ISS
- PR10.2E (Class 10 plant pathogenesis-related protein 2E): enables, ISS
- PR10.2A (Class 10 plant pathogenesis-related protein 2A): enables, ISS
- PR10.2D (Class 10 plant pathogenesis-related protein 2D): enables, ISS
- LLR18B (Protein LlR18B): enables, IDA PMID:12079359
- LLR18A (Protein LlR18A): enables, ISS
- PR10.2B: enables, ISS
- PR10.2C (Class 10 plant pathogenesis-related protein 2C): enables, ISS

calcium ion binding (molecular function, GO:0005509)
- PR10.2F: enables, ISS
- PR10.2E: enables, ISS
- PR10.2A: enables, ISS
- PR10.2D: enables, ISS
- LLR18B: enables, ISS
- LLR18A: enables, ISS
- PR10.2B: enables, IDA PMID:18406424
- PR10.2C: enables, ISS

cytokinin binding (molecular function, GO:0044373)
- PR10.2F: enables, ISS
- PR10.2E: enables, ISS
- PR10.2A: enables, ISS
- PR10.2D: enables, ISS
- LLR18B: enables, ISS
- LLR18A: enables, IDA PMID:26644353; enables, ISS
- PR10.2B: enables, IDA PMID:18406424; enables, IDA PMID:19220853; enables, IDA PMID:29630775
- PR10.2C: enables, ISS

glutamine-tRNA ligase activity (molecular function, GO:0004819)
- P52780 (Glutamine--tRNA ligase): enables, ISS

melatonin binding (molecular function, GO:1904408)
- PR10.2F: enables, ISS
- PR10.2E: enables, ISS
- PR10.2A: enables, ISS
- PR10.2D: enables, ISS
- LLR18B: enables, ISS
- LLR18A: enables, ISS
- PR10.2B: enables, IDA PMID:29630775
- PR10.2C: enables, ISS

Organism: Lupinus luteus
